MTRNR2L9
Homo sapiens, miEAA, miRTarBase mature

microRNAs (12):
hsa-miR-155-5p hsa-miR-1468-5p hsa-miR-4464 hsa-miR-3665 hsa-miR-4707-3p hsa-miR-657 hsa-miR-944 hsa-miR-4748 hsa-miR-6755-5p hsa-miR-5700 hsa-miR-6841-5p hsa-miR-154-5p
